protein localization to nuclear inner membrane
Candida albicans SC5314, Gene Ontology annotations

A process in which a protein is transported to, or maintained in, a location within the nuclear inner membrane.

Identifier: GO:0036228
Parent terms: is a protein localization to membrane; is a protein localization to nuclear envelope
Aspect: biological process
Evidence codes: IBA biological aspect of ancestor

Genes annotated directly (2):
- CAALFM_C105660CA (uncharacterized protein): involved in, IBA
- CAALFM_CR02610CA (FG-nucleoporin): involved in, IBA
